ubiquitin-like protein conjugating enzyme binding
Bos taurus, Gene Ontology annotations

Binding to a ubiquitin-like protein conjugating enzyme such as ubiquitin conjugating enzyme.

Identifier: GO:0044390
Synonyms: E2 protein ligase binding; small protein conjugating enzyme binding
Parent terms: is a enzyme binding
Child terms with annotated genes: ubiquitin conjugating enzyme binding (21)
Aspect: molecular function
Evidence codes: IEA electronic annotation

Genes annotated directly (3):
- PARK7 (Parkinsonism associated deglycase): enables, IEA
- RNF185 (ring finger protein 185): enables, IEA
- RNF5 (ring finger protein 5): enables, IEA

Further genes annotated to more specific terms (21):
- TRAF6 (TNF receptor associated factor 6)
- MARCHF6 (membrane associated ring-CH-type finger 6)
- SIAH3 (siah E3 ubiquitin protein ligase family member 3)
- SIAH2 (siah E3 ubiquitin protein ligase 2)
- RNF125 (ring finger protein 125)
- TRIM72 (tripartite motif containing 72)
- MARCHF7 (membrane associated ring-CH-type finger 7)
- ZMYM2 (zinc finger MYM-type containing 2)
- RNF19B (ring finger protein 19B)
- ARIH2 (ariadne RBR E3 ubiquitin protein ligase 2)
- TOLLIP (toll interacting protein)
- LOC100336539 (E3 ubiquitin-protein ligase SIAH1-like)
- ANKIB1 (ankyrin repeat and IBR domain containing 1)
- ARIH1 (ariadne RBR E3 ubiquitin protein ligase 1)
- RNF19A (ring finger protein 19A, RBR E3 ubiquitin protein ligase)
- LOC101906182 (E3 ubiquitin-protein ligase SIAH1-like)
- UBE3D (ubiquitin protein ligase E3D)
- FOXL2 (forkhead box L2)
- RNF144A (ring finger protein 144A)
- RNF144B (ring finger protein 144B)
- SIAH1 (siah E3 ubiquitin protein ligase 1)
